gonadal disease
Rattus norvegicus, Rat Genome Database disease ontology annotations

An endocrine system disease that is located in the gonads.

Identifier: DOID:2277
Synonyms: gonadal disorder; gonadal disorders
Parent terms: is a endocrine system disease
Child terms with annotated genes: ovarian disease (11405); disorder of sexual development (339); hypogonadism (201); testicular disease (460); Delayed Puberty (57); Precocious Puberty (71)
Further genes annotated only to more specific terms: 11543
Evidence codes: ISO sequence orthology

Genes annotated directly (2):
- Kl (Klotho): ISO PMID:9363890
- Lhcgr (luteinizing hormone/choriogonadotropin receptor): susceptibility, ISO PMID:8929952
